PMC5974201-Data Sheet 1.XLS-Ageing Vs AD Down-Node2
Homo sapiens, Enrichr library Rummagene signatures

Study: PMC5974201
Set type: gene sets mined from supplementary tables of open-access papers
Resource: https://rummagene.com/

Labelled down (216):
ACACA, ACIN1, ACTN1, ADAM15, AKT1, AKT1S1, ALDOA, AMPH, ANAPC7, AP1S1, AP2A2, APP, ARAF, ARIH2, ATF4, ATP2A2, ATP6V1E1, ATXN7, AURKA, BATF, BAX, BCL10, BDNF, BMP2, BMP4,
BRCA1, BTRC, C1QBP, CACNA1A, CASK, CASP1, CASP3, CASP8, CASP9, CBX1, CCNB1, CD44, CDC42, CDH5, CDK5, CDS1, CHGB, CLK4, CLTC, COL2A1, COPS5, CPLX1, CPNE4, CPSF3, CREBBP,
CSNK1D, CSNK1E, CTBP2, CTCF, CTNNB1, CTSK, DCP1A, DDB1, DDX50, DKK1, DLG4, DLL4, DMPK, DNM1, ECHS1, EGR1, EIF6, EP300, EPHA4, ESR1, ESR2, ETS1, FGR, FHL2, FN1,
FOS, GAD1, GAPDH, GATA1, GCH1, GNAS, GNPAT, GPAA1, GRB2, GREM1, GRM1, GRP, GTF2B, HIF1A, HK1, HMGA1, HPRT1, HRAS, IL10, IL2, ITGA7, JUN, KDR, KHK, KIAA0408,
KIFAP3, KRT18, LARP1, LEPR, LPL, MAGED1, MAP2K1, MAP3K10, MAPK14, MAPK3, MAPK8, MCM5, MED1, MED31, MGLL, MMP2, MYPN, NDC1, NDEL1, NEFL, NEK1, NME1, NOTCH1, NR3C1, NSF,
NUP93, PARD6B, PCCB, PDCD6IP, PENK, PIN1, PJA1, PKP2, PLK1, PLTP, PPP2CA, PPP2R1A, PPP2R2B, PRKACA, PRKCG, PRKCZ, PRKDC, PRMT1, PSMA3, PSMA7, PTK2B, PUF60, PXN, RAC1, RALA,
RAN, RANBP9, RASA1, RASGRF2, REST, RGS2, RIMS2, RNF126, RPS6KA2, RXRG, SELL, SELP, SERPINE1, SF3A2, SH3GL2, SHMT2, SMAD1, SMAD3, SNAP25, SNCA, SOD2, SPI1, SRF, SST, STX1A,
STX2, STXBP6, SUB1, SUFU, SULT2B1, SUMO1, SYNJ2, TAC1, TCF4, TGFB1, TIE1, TIMM50, TOMM20, TP53, TPTEP2-CSNK1E, TRAF2, TRIM28, TRIP13, TRIP6, TTK, TUBA4A, TUBB, TUBB2A, UBB, UBC,
UBE2N, UBE2NL, UCHL1, UCHL5, USP14, UTS2R, VEGFA, VIM, VLDLR, WIF1, XRCC1, XRCC6, YWHAE, YWHAG, YWHAH, YWHAQ
